innate immune response
Sus scrofa, Gene Ontology annotations

Innate immune responses are defense responses mediated by germline encoded components that directly recognize components of potential pathogens.

Identifier: GO:0045087
Synonyms: innate immunity; nonspecific immune response
Parent terms: is a immune response; is a defense response to symbiont
Child terms with annotated genes: complement activation, lectin pathway (11); innate immune response in mucosa (16); natural killer cell mediated immunity (25); natural killer cell activation involved in immune response (21); complement activation, alternative pathway (5); response to type I interferon (46); response to type II interferon (50); response to type III interferon (4); host-mediated suppression of symbiont invasion (17); antifungal innate immune response (6); antibacterial innate immune response (11); antiviral innate immune response (72); complement activation, GZMK pathway (9)
Aspect: biological process
Evidence codes: IBA biological aspect of ancestor; IDA direct assay; IEA electronic annotation; ISS sequence or structural similarity

Genes annotated directly (7):
- BPIFA1 (BPI fold containing family A member 1): involved in, IBA; IEA; ISS
- C3 (complement C3): involved in, IDA PMID:16034134
- CD59 (CD59 molecule): involved in, IDA PMID:16034134
- CYBA (cytochrome b-245 alpha chain): involved in, IBA; IEA; ISS
- RNASET2 (ribonuclease T2): involved in, ISS
- SLPI (secretory leukocyte peptidase inhibitor): involved in, ISS; IBA
- STING1 (stimulator of interferon response cGAMP interactor 1): involved in, ISS; IBA; IEA

Genes annotated directly: involved in, IBA (98):
- A0A286ZXF4
- A0A287AKL9
- A0A287AWM1
- A0A287B046
- A0A287B396
- A0A287B8V2
- A0A5G2QG31
- A0A5G2QHU7
- A0A5G2QLC1
- A0A5G2QVZ7
- A0A5G2QYW9
- A0A5G2QZ51
- A0A5G2R0J5
- A0A5G2R376
- A0A5G2RAY6
- A0A5G2RMR0
- A0A8W4FF37
- A0A8W4FJ20
- ANG (angiogenin)
- ANKHD1 (ankyrin repeat and KH domain containing 1)
- ANKRD17 (ankyrin repeat domain 17)
- BSPRY (B-box and SPRY domain containing)
- BST2 (bone marrow stromal cell antigen 2)
- CLEC7A (C-type lectin domain containing 7A)
- F1STP5
- I3L8Y1
- IL28B (interleukin 28B (interferon, lambda 3))
- IL29 (interleukin 29 (interferon, lambda 1))
- LOC100512544 (butyrophilin subfamily 1 member A1)
- LOC100512873 (antileukoproteinase)
- LOC100517524 (butyrophilin subfamily 1 member A1-like)
- LOC100519606 (ret finger protein-like 4A)
- LOC100626020 (ribonuclease 7)
- LOC100737304 (tripartite motif-containing protein 75-like)
- LOC102159373 (protegrin-1)
- LOC102161030 (interferon lambda-4)
- LOC106504368 (butyrophilin subfamily 1 member A1-like)
- LOC106508184
- LOC110255221
- LOC110258651
- LOC396842 (C-reactive protein, pentraxin-related)
- LOC733579 (tripartite motif protein TRIM5)
- LRRD1 (leucine rich repeats and death domain containing 1)
- LY86 (lymphocyte antigen 86)
- MYD88 (MYD88 innate immune signal transduction adaptor)
- NAALAD2 (N-acetylated alpha-linked acidic dipeptidase 2)
- NPG1 (protegrin 1)
- NPG2
- NPG3
- NPG4 (protegrin 4)
- NPG5
- P15175
- P51524
- PI3 (peptidase inhibitor 3)
- PMAP-23 (antibacterial protein)
- PMAP-36 (antibacterial peptide)
- PMAP37 (antibacterial peptide PMAP-37)
- PPP1R14B (protein phosphatase 1 regulatory inhibitor subunit 14B)
- PR39 (peptide antibiotic PR39)
- REL (REL proto-oncogene, NF-kB subunit)
- RELA (RELA proto-oncogene, NF-kB subunit)
- RELB (RELB proto-oncogene, NF-kB subunit)
- RFPL4B (ret finger protein like 4B)
- RNF39 (ring finger protein 39)
- SHFL (shiftless antiviral inhibitor of ribosomal frameshifting)
- SPAI-2 (sodium/potassium ATPase inhibitor SPAI-2)
- TRAF6 (TNF receptor associated factor 6)
- TRIM13 (tripartite motif containing 13)
- TRIM17 (tripartite motif containing 17)
- TRIM21 (tripartite motif containing 21)
- TRIM31 (tripartite motif containing 31)
- TRIM34 (tripartite motif containing 34)
- TRIM35 (tripartite motif containing 35)
- TRIM39 (tripartite motif containing 39)
- TRIM4 (tripartite motif containing 4)
- TRIM41 (tripartite motif containing 41)
- TRIM44 (tripartite motif containing 44)
- TRIM50 (tripartite motif containing 50)
- TRIM52 (tripartite motif containing 52)
- TRIM55 (tripartite motif containing 55)
- TRIM56 (tripartite motif containing 56)
- TRIM58 (tripartite motif containing 58)
- TRIM59 (tripartite motif containing 59)
- TRIM6 (tripartite motif containing 6)
- TRIM62 (tripartite motif containing 62)
- TRIM63 (tripartite motif containing 63)
- TRIM68 (tripartite motif containing 68)
- TRIM69 (tripartite motif containing 69)
- TRIM7 (tripartite motif containing 7)
- TRIM72 (tripartite motif containing 72)
- TRIML1 (tripartite motif family like 1)
- TRIML2 (tripartite motif family like 2)
- WAP (whey acidic protein)
- WAP-3 (elafin family member)
- WFDC10AL
- WFDC10B (WAP four-disulfide core domain 10B)
- WFDC2 (WAP four-disulfide core domain 2)
- WFDC5 (WAP four-disulfide core domain 5)

Genes annotated directly: involved in, IEA (68):
- A0A287AS55
- A0A4X1VSG6
- A0A8W4FHW7
- A0A8W4FQP1
- BPIFC (BPI fold containing family C)
- CHADL (chondroadherin like)
- CSF1 (colony stimulating factor 1)
- CYLD (CYLD lysine 63 deubiquitinase)
- DDX3X (DEAD-box helicase 3 X-linked)
- DEFB110 (defensin beta 110)
- DEFB113 (defensin beta 113)
- DEFB114 (defensin beta 114)
- DEFB116 (defensin beta 116)
- DEFB121 (defensin beta 121)
- DEFB127 (defensin beta 127)
- DEFB129 (defensin beta 129)
- DEFB133
- F1S7I1
- GBP1 (guanylate binding protein 1)
- HERC5 (HECT and RLD domain containing E3 ubiquitin protein ligase 5)
- I3LAM0
- IFI6 (interferon alpha inducible protein 6)
- IFIH1 (interferon induced with helicase C domain 1)
- IFNB1 (interferon beta 1)
- IGHM
- INAVA (innate immunity activator)
- IRAK4 (interleukin 1 receptor associated kinase 4)
- IRF3 (interferon regulatory factor 3)
- IRF5 (interferon regulatory factor 5)
- IRF7 (interferon regulatory factor 7)
- JCHAIN (joining chain of multimeric IgA and IgM)
- LBP (lipopolysaccharide binding protein)
- LCN2 (lipocalin 2)
- LOC106506206 (beta-defensin 105-like)
- LOC110261536 (beta-defensin 112)
- LOC692190 (preprobeta-defensin 108-like)
- LY96 (lymphocyte antigen 96)
- MAVS (mitochondrial antiviral signaling protein)
- MBL2 (mannose binding lectin 2)
- NLRC5 (NLR family CARD domain containing 5)
- OTULIN (OTU deubiquitinase with linear linkage specificity)
- PGLYRP1 (peptidoglycan recognition protein 1)
- PJA2 (praja ring finger ubiquitin ligase 2)
- PLD3 (phospholipase D family member 3)
- POLR3A (RNA polymerase III subunit A)
- PYCARD (PYD and CARD domain containing)
- RARRES2 (retinoic acid receptor responder 2)
- RIOK3 (RIO kinase 3)
- SH2D1A (SH2 domain containing 1A)
- TBK1 (TANK binding kinase 1)
- TICAM1 (TIR domain containing adaptor molecule 1)
- TLR1 (toll like receptor 1)
- TLR10 (toll like receptor 10)
- TLR2 (toll like receptor 2)
- TLR3 (toll like receptor 3)
- TLR4 (toll like receptor 4)
- TLR5 (toll like receptor 5)
- TLR6 (toll like receptor 6)
- TLR7 (toll like receptor 7)
- TLR9 (toll like receptor 9)
- TRAF3 (TNF receptor associated factor 3)
- TRIM14 (tripartite motif containing 14)
- TRIM25 (tripartite motif containing 25)
- TRIM32 (tripartite motif containing 32)
- TRIM8 (tripartite motif containing 8)
- UBE2L6 (ubiquitin conjugating enzyme E2 L6)
- USP10 (ubiquitin specific peptidase 10)
- VNN1 (vanin 1)

Genes annotated directly: involved in, IBA; IEA (19):
ADAM15, ALPK1, APCS, BPI, CLEC5A, IRAK1, ISG15, MALT1, MFHAS1, PML, PTX3, RIPK2, RNASE6, TIFA, TRIM10, TRIM15, TRIM27, TRIM28, UBA7

Genes annotated directly: involved in, IEA; ISS (4):
- CYBB (cytochrome b-245 beta chain)
- RIGI (RNA sensor RIG-I)
- MSRB1 (methionine sulfoxide reductase B1)
- SYK (spleen associated tyrosine kinase)

Genes annotated directly: involved in, IEA; IBA (6):
DEFB128, A0A8D0V7A2, A0A8D0YLA6, LOC100521232, DEFB115, DEFB125

Further genes annotated to more specific terms (193):
C8G, CITED1, LOC100154127, IL23R, DHX15, COLEC11, A0A5G2QA15, A0A287B6K9, UAP1, FCN1, C9, LOC102161418, MID2, C6, IFNE, H2BC8, LOC100156936, ZDHHC11, PBLD, LOC100626247, STAT2, IFNGR2, LOC102163838, LOC106507518, DHX58,
A0A8W4FA99, LOC106508817, NCK1, H2BC21, CIITA, IFN-ALPHA-10, CEBPG, TRIM26, CX3CR1, CFD, CGAS, CORO1A, ROMO1, SMARCA5, CD2, USP44, A0A4X1W6J7, KLRD1, DEFB136, C7, CFB, UBD, LOC102161784, PLCG2, TNF,
H2BC5, UBL7, SMPD1, EPRS1, C5, LOC100155760, CD226, DAPK3, VAMP7, VAV1, DUOX1, ULBP1, LOC100523789, A0A5G2R2P2, TRIM65, IFIT2, CAMK2A, NUB1, OAS1, APOA4, MX1, A0A5G2RG11, UBE2W, METTL1, OASL,
CD74, LOC100155195, IFNGR1, IFN-OMEGA-7, LOC100523310, A0A5G2QHB7, IFITM1, IFIT3, PDE12, CCL2, NLRP6, C8A, CFP, KIF5B, PRKRA, AKAP1, SFTPD, DHX16, DAPK1, H2BC18, IFIT5, NMBR, GZMB, PIK3R1, IFN-DELTA-2,
GCH1, NFKBIZ, USP18, COLEC10, WNT5A, IFNAR2, A0A287A642, TRIM11, RPS6KB1, SIN3A, MASP1, A0A286ZLI7, TMEFF1, LOC100737904, LOC100519082, GBP5, SNCA, TYROBP, ATAD3A, KLRK1, IRF1, TFEB, STAT1, GAPDH, LOC100155267,
KRT1, PIK3CB, OTUD4, SERINC5, IKBKE, LTF, CALCOCO2, PVR, DHX35, H1-3, IL33, NFKB1, SLC15A2, ZDHHC1, IFN-ALPHA-1, UMOD, PLEKHM2, NMB, LOC100521998, CXCL16, IFN-OMEGA-2, SLC26A6, LOC100519314, TMEM120A, GBP2,
TYK2, A0A8W4F7R3, SLC22A5, CLPB, SHMT2, P49879, USP7, IFNG, DUS2, FCN2, MORC3, LOC100523668, PIM1, CD244, MBL1, MASP2, IFNAR1, CYP3A29, OAS2, CH25H, LOC110258710, KYNU, KAT2A, RPL13A, USP20,
IFN-ALPHA-15, ZBP1, AIF1, C2, C8B, SETD2, PLA2G1B, IFN-DELTA-6, SENP7, IFN-OMEGA-5, RNF135, LRRC15, H2BC26, RASGRP4, IFN-ALPHA-8, JAK1, PHB1, H2BC11
